# Toxocara Canis Infection (Canine Roundworms)

Organism: Rattus norvegicus
Source: Rat Genome Database disease ontology annotations
Evidence codes: ISO sequence orthology

Genes annotated directly (1):
- Ccl11 (C-C motif chemokine ligand 11): ISO PMID:16168564

Identifier: DOID:9000350
Synonyms: Human infection with the larvae of canine or feline roundworms; Toxocara catis infection (feline roundworms)
Parent terms: is a toxocariasis
